microRNA set: CUCGCUG
Species: Gallus gallus
Database: miEAA, miRBase Seed family mature

microRNAs (1):
- gga-miR-12288-3p
